Organism: Homo sapiens
Source: ChEA3 tissue library, upper GI
Content: genes co-expressed with the factor in samples of this tissue

Co-expressed genes (300):
AP1B1, GLE1, UGT1A6, FBXL19, FZD6, SLC3A2, ACTG1P1, TUBA4A, SAPCD2, KCNJ4, AHCY, DHCR7, DHCR24, ANXA8, HOXC10, CARD11, NUP210, RCC2, SCD, POFUT1, MAZ, TCF20, GALNT2, PRDX1P1, HNRNPA1P35,
FURIN, ST13P3, ST13P4, MAFA, EIF4G1, ISY1-RAB43, IRAK1, ITGB4, GTF2IP14, MTSS2, PHB1P9, ULBP3, FASN, TUBA1B, TSSK6, ALG1L9P, COL17A1, RP11-262H14.5, RP11-274B21.4, TUBA1C, FAM53A, CCNQ, CDC25B, GLUD1, RCC1,
FERMT1, PACSIN3, PXN, IRF6, PRNP, RP4-669L17.8, RP4-730K3.3, ITGA6, VAX2, DLST, MYBBP1A, COCH, CAPN1, EGFR, CCDC71, CDH3, AL021546.6, TSSK5P, SSTR5, KRT8P3, MYLK2, GJA3, LMNB1, HOXD11, HNRNPK,
TEX261, RP11-146E13.5, BNC1, TEX19, CS, RP11-500M8.7, LAMA5, ULBP2, KCNJ5-AS1, TIGD3, HMX1, RPS2P5, PYGL, ALG1L6P, EIF4H, SLC7A8, SEC16A, RHOBTB2, SLC9A3P2, YBX1, RP11-989E6.13, ARHGDIA, PRPS1P2, AGRN, SLC25A5P5,
NEK2P4, YWHAG, BCR, GSR, RANGAP1, ANXA2P1, RP11-577H5.5, KRT8P48, TP53TG5, CCT5, XRCC6P2, GEMIN8P4, PAX7, RPL13P, IQCJ-SCHIP1, UBQLN1, ALX4, RP11-603B24.2, JAG2, STEAP3, TFRC, ALDOA, GJB3, RP11-83J16.3, HELZ2,
PKM, SRP9P1, UGT1A3, EHD4, TUBB4B, MYOF, GPC1, RP11-343C2.11, VANGL1, SACK1H, TAOK2, ATXN2L, SSU72L5, NACC1, PKDREJ, YTHDF1, FKBP4, PRDX1, MMP14, AEN, HIRA, KRT8P14, HNRNPA1P8, WNT3A, RP5-961K14.1,
ARTN, YWHAZP2, SSU72L2, SPR, MSN, ILRUN, PTBP1, YBX1P2, P4HB, FOXM1, DUSP5P1, RAPGEF1, UBQLN4P1, HCAR3, POTEF, KRT8P13, RP11-447H19.1, EMX1, TLX1, DHX38, RP13-39P12.2, POM121, FPGS, KRT9, PABPC1,
PCK2, HOXD13, ANKRD18B, PFN1, AC090945.1, PPAN-P2RY11, MYH9, KRT74, GLS, AL589743.1, TRRAP, HOXD12, BAHD1, LHX3, HCG4P7, C1QL4, PLK1, CKS1BP3, ATP1A1, ACTG1P20, PCNPP1, AK4, PADI3, RP11-435F17.3, E2F4,
CKAP5, EIF5A, GOT2, NUTM2G, SACK1D, ABHD17AP4, MTX1LP, MFN2, HDGF, TMEM250, HNRNPA3P12, RBAK-RBAKDN, NRG1, ZFY, TVP23C-CDRT4, SLCO4A1, SLC7A5, PDIA3, RP11-598P20.3, MTHFD1P1, EEF1A1P16, ARF3, CCT6A, SDSL, GOLGA8K,
NUDT4B, NUDT4P2, ZFP41, SLC1A5, CNOT1, RP11-730G20.2, NME2P1, SH3BP1, GAPDHP38, SENP3-EIF4A1, RP11-244F12.1, FSCN1, CD44, SULF2, RP11-61N20.3, CHMP4B, ANLN, KLK6, ZNF768, FAM201B, HSPE1-MOB4, EIF3B, RP11-5P18.10, EIF4A1P7, GTF2IP5,
MANEAL, JAG1, FIBCD1, NECAB2, ADGRG1, NUP188, CLPB, PSPHP1, HNRNPA3P10, GARS1, RP11-468E2.1, ELF4, HOXC9, TBC1D2, NOP14, RP11-216L13.21, LGALS3BP, VAV2, CDV3, AKT1, G6PD, KPNA2, KLRG2, SPAG5, GJB5,
ACTG1P3, KRT8P7, PRELID3B, PLXNA1, HOXA10, HCAR2, ZNF572, OAS3, API5, CYB5B, ZNF410, SRC, AC018641.7, INHA, AJUBA, SRCAP, ACTR2, KRT5, TPD52L2, HNRNPA1P26, PTPN1, CRYBB2, GJB4, VOPP1, AC005336.4

Transcription factor: FOXK2 (forkhead box K2)
